Mepivacaine Action Pathway
Rattus norvegicus, PathWhiz, Enrichment Map gene sets

Identifier: PW000405
Note: members projected from human orthologs

Genes (27):
Scn1b, Grin2a, Oprm1, Pomc, Slc6a3, Scn10a, Atp1a4, Atp1b1, Htr1a, Adra1a, Grin1, Slc6a4, Slc6a2, Drd1, Cacna1a, Atp1a2, Atp1b3, Chrnb2, Chrna4, Atp1a3, Kcnd2, Pcsk2, Atp1a1, Atp1b2, Fxyd2,
Cacnb1, Cacna2d2
